Tunica Media
Homo sapiens, Enrichr library PhenGenI Association 2021

Set type: genes mapped to variants associated with a trait
Resource: https://www.ncbi.nlm.nih.gov/gap/phegeni

Genes (207):
MTERF1, FAM167A-AS1, GPAT3, KLF12, ANKRD18DP, CACNA1C, C3orf80, RPS27P10, IFT80, LINC00977, PHKBP2, DYNC1I2, RPL11, PCDH10, SCARA5, RIN2, NAA35, BCL2, DDHD1, SERPINA6, MRPL2P1, INSYN2A, DPP6, KANK4, LINC01550,
CNKSR3, NIPA2P1, NPS, PDE1C, RPS3AP46, ALPL, SHC4, CDH13, CCNA1, ETAA1, LY86-AS1, CNTN5, CEP152, COCH, RPLP1P1, ABHD17AP6, DYRK2, SNAI1, RPL39P40, BRPF3, PON3, WWOX, GALNT16, CLIP1, GPR26,
RNA5SP356, SLC7A8, MIR4706, ELL2P2, DYNC1I1, MIR3201, KRT8P32, TRE-CTC12-1, NEDD9, ABCA12, MRPL50P1, CISD1P1, ELOA, NKAIN2, NPM1P6, LINC01088, PRDM16, RPL27P1, MIR4316, TRDN, TMEM182, ITPR2, UBE3D, NFE2L3, ADH5P2,
LMLN, PHB1P7, UBBP5, MN1, FTH1P13, KCND3, MIR8084, LINC00939, MAGI1, LOC101929660, LOC101928911, RASSF5, YBX1P1, EYS, TLNRD1, FAM32EP, APCDD1L-DT, NUP93, STX16, ST8SIA5, LDHAP5, CD109, YTHDF1P1, LOC101929722, PPARG,
RPL9P23, LINC01310, NASPP1, IMPG1, MIR148A, USP48, OSR1, ALCAM, RPL29P3, PABPC4L, ACTR3B, CTNND2, PNPLA1, BICD1, LINC00615, IPO8, GLDC, C1D, PSAT1P3, XYLT2, MYO3B, TRG-GCC1-5, SGCZ, TBC1D14, COL12A1,
DISC1, CPS1-IT1, ARHGAP5, CNTN3, ADAMTS9-AS2, SCDP1, RAP1GAP, SMYD3, GPR151, RPL15P22, TBX15, TPBG, NKX6-1, CXCL12, UBL5P1, NANOS1, TSEN2, USP1, SLC25A37, LIN28AP2, TSNAX-DISC1, DPPA2P4, TRERNA1, PSME2P1, RPL17P36,
ARL6IP1P3, RGS5, FGL1, SMIM21, CEBPE, LINC00618, MIR3667HG, AHCYL2, HNRNPM, HNRNPKP3, INSYN1, LINC00898, PLCB4, LRRC30, MIR5579, RPL21P38, CD276, FAM167A, TBC1D21, LINC00824, ANP32BP3, RPL22P2, NTAN1P3, HTR1B, AHCYP3,
RPS2P48, RAB11FIP2, R3HDM2P1, NTM, LNX1, FLJ45079, PSMC1P12, RPL21P36, SUMO2P4, ADAM9, PIK3R1, FOXI2, VDAC1P12, LINC02906, LINC00457, GRID1, RPS26P39, SEMA5A, DDX20, STUM, ZNF516, RPL35P8, MARCHF1, EMX2, BEST3,
LINC02089, SERPINA2, TRIM55, PTPRM, H2ACP1, LOC100288637, RPL21P7
